Set: PMC5403663 F2
Species: Homo sapiens
Database: Enrichr library PFOCR Pathways 2023
Study: PMC5403663
Set type: genes read from a pathway figure of a published paper
Resource: https://pfocr.wikipathways.org/

Genes (11):
BUB3, CDC20, CDK2, CDK7, DBF4, MDM2, PCNA, RAD21, SKP2, SMAD4, SMC3
